Organism: Saccharomyces cerevisiae
Source: YeastEnrichr library GO Biological Process 2018
Set type: genes annotated to a Gene Ontology biological process

Genes (14):
- ADK1 (adenylate kinase ADK1)
- ADK2 (adenylate kinase ADK2)
- AMD1 (AMP deaminase)
- APA1 (bifunctional AP-4-A phosphorylase/ADP sulfurylase)
- CPD1 (2',3'-cyclic-nucleotide 3'-phosphodiesterase)
- HNT1 (adenosine 5'-monophosphoramidase)
- PHM8 (bifunctional nucleotidase/lysophosphatidic acid phosphatase)
- PRS1 (ribose phosphate diphosphokinase subunit PRS1)
- PRS2 (ribose phosphate diphosphokinase subunit PRS2)
- PRS3 (ribose phosphate diphosphokinase subunit PRS3)
- PRS4 (ribose phosphate diphosphokinase subunit PRS4)
- PRS5 (ribose phosphate diphosphokinase subunit PRS5)
- SDT1 (nucleotidase)
- TPP1 (polynucleotide 3'-phosphatase)

Set: nucleotide metabolic process (GO:0009117)
